mannose-6-phosphate isomerase activity
Candida tropicalis MYA-3404, Gene Ontology annotations

Catalysis of the reaction: D-mannose 6-phosphate = D-fructose 6-phosphate.

Identifier: GO:0004476
Parent terms: is a intramolecular oxidoreductase activity, interconverting aldoses and ketoses
Aspect: molecular function
Evidence codes: IEA electronic annotation

Genes annotated directly (1):
- PMI1 (mannose-6-phosphate isomerase): enables, IEA
